# ZNF561

Organism: Homo sapiens
Source: miEAA, NPInter mature

microRNAs (26):
hsa-miR-125a-3p, hsa-miR-125b-5p, hsa-miR-129-5p, hsa-miR-136-3p, hsa-miR-138-2-3p, hsa-miR-196b-3p, hsa-miR-21-3p, hsa-miR-216a-3p, hsa-miR-217-5p, hsa-miR-25-3p, hsa-miR-34c-5p, hsa-miR-363-5p, hsa-miR-367-3p, hsa-miR-370-3p, hsa-miR-4319, hsa-miR-452-3p, hsa-miR-4676-3p, hsa-miR-485-3p, hsa-miR-506-3p, hsa-miR-590-3p, hsa-miR-6884-5p, hsa-miR-877-3p, hsa-miR-892c-3p, hsa-miR-9-5p, hsa-miR-92a-1-5p,
hsa-miR-92b-3p
